Organism: Homo sapiens
Source: GTRD 20.06 (part 6 of 6)
Method: at least one ChIP-seq meta-cluster of the factor in the promoter, -1000 to +100 bp from the transcription start site

Bound genes, continued:
SESN3, SESTD1, SET, SETBP1, SETBP1-DT, SETD1A, SETD3, SETD5, SETDB1, SETDB2, SETMAR, SETP11, SETX, SEZ6, SEZ6L2, SF1, SF3A1, SF3A2, SF3A3, SF3B1, SF3B2, SF3B3, SF3B4, SF3B5, SF3B6,
SFI1, SFMBT1, SFN, SFPQ, SFR1, SFRP1, SFRP4, SFT2D1, SFT2D3, SFTA1P, SFTA3, SFTPA2, SFTPB, SFTPC, SFXN2, SFXN3, SFXN5, SGCD, SGCE, SGF29, SGIP1, SGK1, SGK2, SGK3, SGMS1,
SGMS2, SGO1, SGO2, SGPP1, SGSH, SGSM2, SGSM3, SGTA, SH2B1, SH2B3, SH2D1B, SH2D2A, SH2D3C, SH2D4A, SH2D5, SH2D6, SH3BGR, SH3BGRL, SH3BGRL2, SH3BGRL3, SH3BP1, SH3BP2, SH3BP4, SH3BP5, SH3BP5L,
SH3D19, SH3GL1, SH3GLB1, SH3GLB2, SH3KBP1, SH3PXD2A, SH3PXD2A-AS1, SH3RF1, SH3RF2, SH3TC1, SH3TC2, SH3TC2-DT, SH3YL1, SHANK2, SHARPIN, SHB, SHBG, SHC1, SHC2, SHC3, SHC4, SHCBP1, SHCBP1L, SHF, SHISA4,
SHISA5, SHISAL1, SHKBP1, SHLD1, SHLD2, SHLD3, SHMT1, SHMT2, SHOC2, SHPK, SHPRH, SHROOM1, SHROOM2, SHROOM3, SHROOM4, SHTN1, SIAH1, SIAH2, SIDT1, SIDT2, SIGIRR, SIGLEC15, SIGLECL1, SIGMAR1, SIK2,
SIK3, SIKE1, SIL1, SIN3A, SIN3B, SINHCAF, SIPA1, SIPA1L1, SIPA1L1-AS1, SIPA1L2, SIPA1L3, SIRAL1, SIRAL2, SIRLNT, SIRPA, SIRT1, SIRT2, SIRT3, SIRT4, SIRT5, SIRT6, SIRT7, SIVA1, SIX1, SIX2,
SIX4, SIX5, SKA1, SKA2, SKA3, SKAP1, SKAP2, SKIC2, SKIC3, SKIC8, SKIDA1, SKIL, SKOR1-AS1, SKP1, SKP2, SLA, SLAIN1, SLAIN2, SLAMF7, SLAMF9, SLBP, SLC10A3, SLC10A7, SLC11A1, SLC11A2,
SLC12A4, SLC12A5, SLC12A5-AS1, SLC12A6, SLC12A7, SLC12A8, SLC13A3, SLC14A1, SLC15A4, SLC16A1, SLC16A10, SLC16A13, SLC16A3, SLC16A5, SLC16A6, SLC16A7, SLC17A5, SLC17A8, SLC18B1, SLC19A1, SLC19A2, SLC19A3, SLC1A3, SLC1A4, SLC1A5,
SLC20A1, SLC20A2, SLC22A10, SLC22A11, SLC22A20P, SLC22A23, SLC22A4, SLC22A5, SLC22A7, SLC24A1, SLC24A4, SLC25A1, SLC25A10, SLC25A11, SLC25A12, SLC25A13, SLC25A15, SLC25A16, SLC25A18, SLC25A19, SLC25A20, SLC25A21, SLC25A22, SLC25A23, SLC25A24,
SLC25A25, SLC25A26, SLC25A28, SLC25A3, SLC25A30, SLC25A32, SLC25A33, SLC25A35, SLC25A36, SLC25A37, SLC25A38, SLC25A39, SLC25A4, SLC25A40, SLC25A42, SLC25A44, SLC25A45, SLC25A46, SLC25A5, SLC25A5-AS1, SLC25A51, SLC25A53, SLC25A6, SLC26A1, SLC26A11,
SLC26A2, SLC26A4, SLC26A6, SLC26A8, SLC27A1, SLC27A3, SLC27A4, SLC27A5, SLC27A6, SLC28A1, SLC28A2-AS1, SLC28A3-AS1, SLC29A3, SLC2A1, SLC2A1-DT, SLC2A11, SLC2A12, SLC2A14, SLC2A2, SLC2A3, SLC2A4, SLC2A4RG, SLC2A8, SLC2A9-AS1, SLC30A1,
SLC30A10, SLC30A4, SLC30A5, SLC30A6, SLC30A6-DT, SLC30A7, SLC31A1, SLC31A2, SLC33A1, SLC33A2, SLC34A1, SLC34A3, SLC35A1, SLC35A2, SLC35A3, SLC35A4, SLC35A5, SLC35B1, SLC35B2, SLC35B3, SLC35B4, SLC35C1, SLC35D2, SLC35D4, SLC35E1,
SLC35E3, SLC35E4, SLC35F2, SLC35F5, SLC35F6, SLC35G2, SLC35H1, SLC36A1, SLC36A4, SLC37A2, SLC37A3, SLC37A4, SLC38A1, SLC38A10, SLC38A12, SLC38A2, SLC38A2-AS1, SLC38A4-AS1, SLC38A5, SLC38A6, SLC38A7, SLC38A9, SLC39A1, SLC39A10, SLC39A11,
SLC39A13, SLC39A13-AS1, SLC39A14, SLC39A3, SLC39A4, SLC39A5, SLC39A6, SLC39A8, SLC39A9, SLC3A2, SLC41A1, SLC41A2, SLC41A3, SLC41A3-AS1, SLC43A1, SLC43A2, SLC43A3, SLC44A1, SLC44A3, SLC44A3-AS1, SLC44A4, SLC45A4, SLC46A3, SLC47A1, SLC47A2,
SLC48A1, SLC49A3, SLC49A4, SLC4A1AP, SLC4A2, SLC4A3, SLC4A4, SLC4A5, SLC4A7, SLC4A8, SLC4A8-AS1, SLC50A1, SLC51A, SLC51B, SLC52A2, SLC5A1, SLC5A2, SLC5A3, SLC5A4-AS1, SLC5A6, SLC5A9, SLC60A1, SLC60A2, SLC60A2-DT, SLC60A2P1,
SLC61A1, SLC66A1, SLC66A2, SLC66A3, SLC67A1, SLC68A1, SLC6A11, SLC6A12, SLC6A13, SLC6A15, SLC6A17, SLC6A3, SLC6A6, SLC6A8, SLC71A1, SLC71A2, SLC71A3P, SLC75A1, SLC7A1, SLC7A11, SLC7A5, SLC7A5-AS1, SLC7A5P1, SLC7A6, SLC7A6OS,
SLC7A7, SLC7A8, SLC8A3, SLC8B1, SLC9A1, SLC9A2, SLC9A3-OT1, SLC9A5, SLC9A6, SLC9A7, SLC9A8, SLC9A9, SLC9B1, SLC9B2, SLC9D1, SLCO2A1, SLCO2B1, SLCO3A1, SLCO4A1, SLCO4A1-AS1, SLCO4C1, SLCO5A1, SLCO5A1-AS1, SLEAR, SLF1,
SLF2, SLFN12, SLFN12L, SLFN13, SLFNL1, SLIT2, SLIT3, SLITRK6, SLK, SLMAP, SLTM, SLU7, SLX4, SLX4IP, SLX9, SMAD1, SMAD3, SMAD3-AS1, SMAD4, SMAD5, SMAD6, SMAD7, SMAGP, SMAP1, SMAP2,
SMARCA2, SMARCA4, SMARCAD1, SMARCAD1-DT, SMARCAL1, SMARCB1, SMARCC1, SMARCC2, SMARCD1, SMARCD2, SMC3, SMC4, SMC6, SMCHD1, SMCO2, SMCO4, SMCR8, SMDT1, SMG1, SMG1P1, SMG1P3, SMG1P5, SMG5, SMG6, SMG7,
SMG7-AS1, SMG8, SMG9, SMIM10L2B, SMIM12, SMIM13, SMIM14, SMIM14-DT, SMIM15, SMIM19, SMIM2-AS1, SMIM20, SMIM26, SMIM29, SMIM29-AS1, SMIM30, SMIM35, SMIM36, SMIM5, SMIM7, SMLR1, SMNDC1, SMOX, SMPD1, SMPD3,
SMPD4, SMPD4BP, SMPDL3A, SMS, SMTN, SMTNL2, SMU1, SMURF2, SMYD3, SMYD3-AS1, SMYD4, SMYD5, SNAI2, SNAI3-AS1, SNAP23, SNAP25, SNAP25-AS1, SNAP29, SNAP47, SNAP91, SNAPC1, SNAPC2, SNAPC3, SNAPC4, SNAPC5,
SNAPIN, SNCA, SNCAIP, SNCAIP-AS3, SNCB, SNCG, SND1, SNF8, SNHG1, SNHG10, SNHG11, SNHG12, SNHG15, SNHG16, SNHG17, SNHG19, SNHG20, SNHG21, SNHG25, SNHG26, SNHG28, SNHG29, SNHG3, SNHG32, SNHG33,
SNHG4, SNHG5, SNHG7, SNHG8, SNIP1, SNORA13, SNORA14B, SNORA16A, SNORA21, SNORA24, SNORA24B, SNORA26, SNORA36C, SNORA48, SNORA49, SNORA50C, SNORA57, SNORA68, SNORA70, SNORA70G, SNORA74D, SNORA78, SNORC, SNORD101, SNORD104,
SNORD110, SNORD114-11, SNORD114-12, SNORD114-15, SNORD114-16, SNORD114-18, SNORD114-19, SNORD114-2, SNORD114-20, SNORD114-21, SNORD114-22, SNORD114-23, SNORD114-24, SNORD114-26, SNORD114-27, SNORD114-28, SNORD114-29, SNORD114-31, SNORD114-5, SNORD114-9, SNORD118, SNORD12C, SNORD13, SNORD13P3, SNORD15A,
SNORD15B, SNORD17, SNORD25, SNORD26, SNORD27, SNORD32A, SNORD33, SNORD34, SNORD37, SNORD38A, SNORD3J, SNORD42B, SNORD43, SNORD45C, SNORD46, SNORD48, SNORD52, SNORD54, SNORD55, SNORD58B, SNORD59A, SNORD60, SNORD65C, SNORD70, SNORD73A,
SNORD84, SNORD93, SNPH, SNRK, SNRNP200, SNRNP25, SNRNP27, SNRNP35, SNRNP40, SNRNP48, SNRPA, SNRPA1, SNRPA1-DT, SNRPB, SNRPB2, SNRPB2P1, SNRPBP1, SNRPC, SNRPD1, SNRPD2, SNRPD3, SNRPE, SNRPF, SNRPF-DT, SNRPG,
SNRPN, SNTB1, SNTB2, SNTG1, SNTG2, SNU13, SNUPN, SNURF, SNW1, SNX1, SNX10-AS1, SNX11, SNX12, SNX13, SNX15, SNX16, SNX17, SNX18, SNX19, SNX2, SNX21, SNX22, SNX24, SNX25, SNX25P1,
SNX27, SNX29, SNX29P2, SNX3, SNX30, SNX30-DT, SNX32, SNX4, SNX5, SNX8, SNX9, SOAT1, SOCS1, SOCS2, SOCS3, SOCS3-DT, SOCS4, SOCS5, SOCS6, SOCS7, SOD1, SOD1P1, SOD2, SOD3, SON,
SORBS1, SORBS2, SORBS3, SORD2P, SORL1, SORT1, SOS1, SOWAHC, SOX10, SOX11, SOX13, SOX15, SOX2, SOX2-OT, SOX21, SOX5, SOX5-AS1, SOX6, SOX9, SOX9-AS1, SP1, SP100, SP110, SP140, SP140L,
SP2, SP3, SP4, SP5, SP6, SP8, SPAAR, SPACA5, SPACA6, SPACA9, SPAG1, SPAG16, SPAG4, SPAG5, SPAG7, SPAG8, SPAG9, SPARC, SPARCL1, SPART, SPART-AS1, SPAST, SPATA1, SPATA13, SPATA13-AS1,
SPATA18, SPATA2, SPATA20, SPATA24, SPATA31G1, SPATA33, SPATA4, SPATA6L, SPATA7, SPATC1L, SPATS2, SPATS2L, SPC24, SPC25, SPCS1, SPCS2, SPCS3, SPDL1, SPDYA, SPECC1, SPECC1-DT, SPECC1L, SPECC1L-ADORA2A, SPEF1, SPEF2,
SPEG, SPEN, SPG11, SPG21, SPHK1, SPHK2, SPIDR, SPIN3, SPIN4, SPINDOC, SPINK13, SPINK6, SPINT2, SPIRE1, SPIRE2, SPMIP4, SPMIP6, SPNS1, SPOCD1, SPOCK1, SPOCK2, SPON2, SPOP, SPOPL, SPOUT1,
SPP1, SPPL2A, SPPL2B, SPPL3, SPRED1, SPRED2, SPRED3, SPRING1, SPRR1B, SPRR2C, SPRR2D, SPRR2E, SPRR3, SPRTN, SPRY1, SPRY2, SPRY4, SPRYD3, SPRYD4, SPRYD7, SPSB1, SPSB3, SPSB4, SPTA1, SPTAN1,
SPTB, SPTBN1, SPTBN4, SPTBN5, SPTLC1, SPTLC2, SPTSSA, SPTY2D1, SPX, SQLE, SQLE-DT, SQOR, SQSTM1, SRA1, SRARP, SRBD1, SRC, SRCAP, SRCAP-AS1, SRCIN1, SRD5A1, SRD5A3, SREBF1, SREBF2, SREK1,
SREK1IP1, SRF, SRFBP1, SRGAP1, SRGAP2, SRGAP2C, SRGAP3, SRGAP3-AS2, SRI, SRM, SRMS, SRP14, SRP14-DT, SRP19, SRP54, SRP68, SRP72, SRP72P1, SRP9, SRPK1, SRPK2, SRPK3, SRPRA, SRPRB, SRPX,
SRPX2, SRR, SRRD, SRRM1, SRRM2, SRRM2-AS1, SRRM3, SRRM5, SRRT, SRSF1, SRSF10, SRSF11, SRSF2, SRSF3, SRSF5, SRSF6, SRSF7, SRSF8, SRSF9, SRXN1, SS18, SS18L1, SS18L2, SSB, SSBP1,
SSBP2, SSBP3, SSC5D, SSH1, SSH2, SSMEM1, SSNA1, SSPN, SSPN-AS1, SSR1, SSR1P2, SSR2, SSR3, SSR4, SSRP1, SSTR5, SSTR5-AS1, SSU72, SSU72-AS1, SSUH2, SSX2IP, ST13, ST20, ST20-MTHFS, ST3GAL1,
ST3GAL2, ST3GAL3, ST3GAL5, ST3GAL6, ST6GAL1, ST6GAL2, ST6GALNAC2, ST6GALNAC3, ST6GALNAC4, ST6GALNAC6, ST7-AS1, ST7-OT4, ST7L, ST8SIA1, ST8SIA2, ST8SIA4, ST8SIA5, ST8SIA6, STAB1, STAB2, STAC, STAG1, STAG1-DT, STAG2, STAG3,
STAG3L3, STAG3L4, STAG3L5P, STAM, STAM-DT, STAMBP, STAP2, STARD10, STARD13, STARD3, STARD3NL, STARD4, STARD4-AS1, STARD5, STARD6, STARD7, STARD8, STARD9, STAT1, STAT2, STAT3, STAT4, STAT4-AS1, STAT5B, STAT6,
STAU1, STAU2, STAU2-AS1, STC2, STEAP1, STEAP3, STEEP1, STIL, STIM1, STIM2, STIM2-AS1, STIMATE, STIMATE-MUSTN1, STIP1, STK10, STK11, STK11IP, STK16, STK17A, STK17B, STK25, STK3, STK32B, STK32C, STK33,
STK36, STK38, STK38L, STK4, STK4-DT, STK40, STKLD1, STMN1, STMN3, STMN4, STMP1, STN1, STOM, STOML1, STOML2, STOX2, STPG1, STRA6, STRADB, STRAP, STRBP, STRC, STRIP1, STRN, STRN3,
STRN4, STT3A, STT3A-AS1, STT3B, STUB1, STUB1-DT, STX10, STX11, STX12, STX16, STX16-NPEPL1, STX17, STX18, STX18-AS1, STX1A, STX2, STX3, STX4, STX5, STX5-DT, STX6, STX8, STXBP1, STXBP3, STXBP4,
STXBP5-AS1, STXBP5L, STXBP6, STYX, STYXL1, SUB1, SUCLA2, SUCLA2-AS1, SUCLG1, SUCLG2-DT, SUCO, SUDS3, SUFU, SUGCT, SUGCT-AS1, SUGP1, SUGT1, SUGT1-DT, SUGT1P1, SUGT1P3, SUGT1P4-STRA6LP, SUGT1P4-STRA6LP-CCDC180, SULF1, SULF2, SULT1B1,
SULT1C4, SULT1E1, SULT2B1, SULT6B1, SUMF2, SUMO1, SUMO2, SUMO3, SUN1, SUN2, SUN3, SUPT16H, SUPT20H, SUPT3H, SUPT4H1, SUPT5H, SUPT6H, SUPT7L, SUPV3L1, SURF1, SURF2, SURF4, SURF6, SUSD1, SUSD4,
SUSD6, SUV39H1, SUV39H2, SUZ12, SV2B, SVEP1, SVIL, SVIL-AS1, SVIP, SVOP, SWAP70, SWI5, SWSAP1, SWT1, SYAP1, SYBU, SYCE2, SYCE3, SYCN, SYCP2L, SYDE2, SYF2, SYMPK, SYN1, SYN3,
SYNC, SYNCRIP, SYNDIG1, SYNE1, SYNE1-AS1, SYNE2, SYNE4, SYNGAP1, SYNGR3, SYNGR4, SYNJ1, SYNJ2, SYNJ2BP, SYNJ2BP-COX16, SYNM, SYNPO, SYNPO2L, SYNRG, SYP, SYPL1, SYS1, SYS1-DBNDD2, SYT1, SYT11, SYT12,
SYT14, SYT16, SYT17, SYT7, SYT8, SYT9-AS1, SYTL1, SYTL2, SYTL3, SYVN1, SZRD1, TAB1, TAB2, TAB3, TACC1, TACC2, TACC3, TACO1, TACR1-AS1, TACR2, TADA1, TADA2B, TAF1, TAF10, TAF11,
TAF13, TAF15, TAF1A, TAF1A-AS1, TAF1B, TAF1C, TAF1D, TAF2, TAF3, TAF5, TAF5L, TAF6L, TAF7, TAF7L, TAF8, TAF9, TAF9B, TAFA2, TAGAP-AS1, TAGLN, TAGLN2, TALDO1, TAMALIN, TAMM41, TANC1,
TANC2, TANGO2, TANGO6, TANK, TAOK1, TAOK2, TAOK3, TAP1, TAP2, TAPT1, TARBP2, TARS1, TARS2, TARS3, TAS1R1, TAS2R1, TAS2R15P, TAS2R18P, TASOR, TASOR2, TASP1, TAT-AS1, TATDN1, TATDN2, TATDN3,
TAX1BP1, TAX1BP1-AS1, TBC1D1, TBC1D10A, TBC1D10B, TBC1D13, TBC1D14, TBC1D15, TBC1D16, TBC1D17, TBC1D19, TBC1D2, TBC1D20, TBC1D22A, TBC1D22B, TBC1D23, TBC1D25, TBC1D2B, TBC1D31, TBC1D32, TBC1D4, TBC1D5, TBC1D8, TBC1D8-AS1, TBC1D9,
TBCB, TBCC, TBCCD1, TBCD, TBCEL, TBCK, TBK1, TBL1X, TBL1XR1, TBL2, TBL3, TBP, TBPL1, TBX15, TBX18, TBX2, TBX3, TBX6, TBXA2R, TCAF1, TCAIM, TCAM1P, TCEA2, TCEAL1, TCEAL3,
TCEAL8, TCEANC, TCEANC2, TCERG1, TCF12, TCF19, TCF25, TCF3, TCF4, TCF7, TCF7L2, TCFL5, TCHHL1, TCHP, TCIM, TCIRG1, TCN2, TCOF1, TCP1, TCP11, TCP11L1, TCP11L2, TCTA, TCTN1, TCTN3,
TDG, TDH, TDP1, TDP2, TDRD10, TDRD3, TDRD7, TDRD9, TDRKH, TDRKH-AS1, TEAD1, TEAD2, TEAD3, TEAD4, TEC, TECPR1, TECPR2, TECR, TEDC1, TEF, TEFM, TEKT3, TELO2, TENM1, TENM2,
TENM3, TENM4, TENM4-AS1, TENT4A, TENT4B, TENT5A, TENT5B, TENT5C, TENT5C-DT, TEPSIN, TERF1, TERF2, TES, TESK2, TET1, TET2, TET3, TEX10, TEX13D, TEX14, TEX14BP, TEX15, TEX19, TEX2, TEX22,
TEX26-AS2, TEX261, TEX264, TEX30, TEX38, TEX41, TEX9, TF, TFAM, TFAP2A, TFAP4, TFB1M, TFB2M, TFCP2, TFDP1, TFDP2, TFE3, TFEB, TFF1, TFG, TFIP11, TFIP11-DT, TFPI, TFPI2, TFPT,
TFR2, TFRC, TG, TGDS, TGFA, TGFB1, TGFB3, TGFBI, TGFBR1, TGFBR2, TGFBR3, TGFBRAP1, TGIF1, TGIF2, TGILR, TGM5, TGOLN2, TGS1, TH, TH2LCRR, THADA, THAP1, THAP10, THAP12, THAP12P3,
THAP2, THAP3, THAP4, THAP5, THAP6, THAP7, THAP7-AS1, THAP8, THAP9, THAP9-AS1, THBD, THBS1, THBS4, THBS4-AS1, THEM4, THEM6, THG1L, THNSL1, THNSL2, THOC1, THOC2, THOC5, THOC6, THOC7, THOP1,
THRA, THRAP3, THSD4, THSD7A, THSD7B, THUMPD1, THUMPD2, THUMPD3, THUMPD3-AS1, TIA1, TIAF1, TIAL1, TIAM1, TIAM1-AS1, TIAM2, TICAM1, TICAM2, TIFA, TIGAR, TIGD1, TIGD2, TIGD3, TIGD4, TIGD5, TIGD6,
TIGD7, TIMCC, TIMELESS, TIMM10, TIMM10B, TIMM13, TIMM17A, TIMM21, TIMM22, TIMM23, TIMM23B, TIMM29, TIMM44, TIMM50, TIMM8A, TIMM8B, TIMM9, TIMMDC1, TIMP1, TIMP3, TINAG, TINAGL1, TINF2, TIPARP, TIPE1,
TIPE2, TIPIN, TIPRL, TIRAP-AS1, TJAP1, TJP1, TJP2, TJP3, TK1, TK2, TKFC, TKT, TLCD1, TLCD2, TLCD3B, TLCD4, TLDC2, TLE1, TLE1-DT, TLE2, TLE3, TLE4, TLE5, TLE6, TLK1,
TLK2, TLL1, TLN1, TLN2, TLNRD1, TLR1, TLR10, TLR3, TLR4, TLR6, TLX2, TM2D1, TM2D2, TM2D3, TM4SF1, TM4SF1-AS1, TM4SF19, TM4SF19-AS1, TM4SF4, TM4SF5, TM7SF2, TM7SF3, TM9SF1, TM9SF3, TM9SF4,
TMA16, TMA7B, TMBIM1, TMBIM4, TMBIM6, TMC1, TMC4, TMC6, TMC7, TMC8, TMCC1, TMCC1-DT, TMCC2, TMCC3, TMCO1, TMCO2, TMCO4, TMCO5A, TMCO6, TMED1, TMED10, TMED2, TMED3, TMED4, TMED7,
TMED7-TICAM2, TMED9, TMEM100, TMEM101, TMEM102, TMEM105, TMEM106A, TMEM106B, TMEM106C, TMEM108, TMEM109, TMEM109-DT, TMEM114, TMEM115, TMEM116, TMEM120A, TMEM120B, TMEM121, TMEM123, TMEM123-DT, TMEM126A, TMEM127, TMEM128, TMEM129, TMEM130,
TMEM131, TMEM132A, TMEM134, TMEM135, TMEM138, TMEM140, TMEM141, TMEM143, TMEM144, TMEM147, TMEM147-AS1, TMEM14A, TMEM14B, TMEM14B-DT, TMEM14C, TMEM150A, TMEM150B, TMEM154, TMEM156, TMEM158, TMEM160, TMEM161A, TMEM161B, TMEM165, TMEM167A,
TMEM167B, TMEM169, TMEM17, TMEM170A, TMEM170B, TMEM171, TMEM175, TMEM177, TMEM178A, TMEM179B, TMEM18, TMEM18-DT, TMEM181, TMEM183A, TMEM183AP5, TMEM184A, TMEM184B, TMEM184C, TMEM185B, TMEM186, TMEM187, TMEM191A, TMEM192, TMEM198, TMEM198B,
TMEM200A, TMEM200B, TMEM201, TMEM203, TMEM205, TMEM208, TMEM209, TMEM212, TMEM214, TMEM216, TMEM217, TMEM218, TMEM219, TMEM220, TMEM222, TMEM223, TMEM230, TMEM231, TMEM232, TMEM234, TMEM237, TMEM242, TMEM244, TMEM245, TMEM248,
TMEM25, TMEM253, TMEM254, TMEM255B, TMEM256, TMEM258, TMEM259, TMEM260, TMEM263, TMEM263-DT, TMEM266, TMEM267, TMEM272, TMEM30A-DT, TMEM33, TMEM35B, TMEM37, TMEM38A, TMEM39A, TMEM39B, TMEM40, TMEM41A, TMEM41B, TMEM42, TMEM44,
TMEM45A, TMEM47, TMEM50B, TMEM51, TMEM51-AS1, TMEM52, TMEM53, TMEM54, TMEM59, TMEM59L, TMEM60, TMEM62, TMEM63A, TMEM64, TMEM67, TMEM68, TMEM69, TMEM70, TMEM71, TMEM72-AS1, TMEM74, TMEM79, TMEM80, TMEM86A, TMEM86B,
TMEM87A, TMEM87B, TMEM91, TMEM94, TMEM97, TMEM97P1, TMEM98, TMEM9B, TMF1, TMIGD1, TMIGD3, TMOD1, TMOD2, TMOD3, TMPO, TMPO-AS1, TMPOP2, TMPPE, TMPRSS11BNL, TMPRSS11F, TMPRSS6, TMPRSS7, TMPRSS9, TMSB10, TMSB4X,
TMT1A, TMT1B, TMTC2, TMTC3, TMTC4, TMUB1, TMUB2, TMX1, TMX2, TMX2-CTNND1, TMX3, TMX4, TNC, TNFAIP1, TNFAIP2, TNFAIP3, TNFAIP6, TNFAIP8, TNFRSF10A, TNFRSF10A-DT, TNFRSF10B, TNFRSF10B-AS1, TNFRSF10C, TNFRSF10D, TNFRSF11B,
TNFRSF12A, TNFRSF19, TNFRSF1A, TNFRSF21, TNFRSF9, TNFSF13B, TNFSF14, TNFSF9, TNIK, TNIP1, TNIP2, TNIP3, TNK2, TNKS, TNKS2, TNKS2-DT, TNNC2, TNNT1, TNPO1, TNPO2, TNRC18, TNRC6A, TNRC6B, TNRC6C, TNRC6C-AS1,
TNS1, TNS2, TNS2-AS1, TNS3, TNXB, TOB1, TOB1-AS1, TOB2, TOE1, TOGARAM1, TOM1, TOM1L1, TOM1L2, TOMM20, TOMM20L, TOMM22, TOMM22P6, TOMM34, TOMM40, TOMM5, TOMM6, TOMM7, TOMM70, TONSL, TOP1,
TOP1MT, TOP2A, TOP2B, TOP3A, TOP3B, TOP6BL, TOPBP1, TOPORS, TOR1A, TOR1AIP1, TOR1AIP2, TOR1B, TOR2A, TOR3A, TOR4A, TOX3, TOX4, TP53, TP53BP1, TP53BP2, TP53I11, TP53I3, TP53INP1, TP53INP2, TP53RK,
TP53TG1, TP53TG5, TPBG, TPCN1, TPCN2, TPD52, TPD52L1, TPD52L2, TPGS2, TPH2, TPK1, TPM1, TPM2, TPM3, TPM3P9, TPM4, TPMT, TPP1, TPP2, TPR, TPRA1, TPRG1, TPRG1L, TPRKB, TPRKBP1,
TPRN, TPSG1, TPST1, TPST2, TPT1, TPTE2-AS1, TPX2, TRA2A, TRA2B, TRABD, TRABD-AS1, TRABD2B, TRAC, TRADD, TRAF2, TRAF3IP2, TRAF3IP2-AS1, TRAF4, TRAF6, TRAF7, TRAFD1, TRAIP, TRAJ10, TRAJ23, TRAJ27,
TRAJ5, TRAJ52, TRAJ59, TRAJ60, TRAJ61, TRAJ7, TRAK1, TRAK2, TRAM1, TRAP1, TRAPPC1, TRAPPC10, TRAPPC11, TRAPPC12, TRAPPC13, TRAPPC14, TRAPPC2, TRAPPC2B, TRAPPC2L, TRAPPC3, TRAPPC4, TRAPPC6A, TRAPPC6B, TRAPPC8, TRAPPC9,
TRAV13-1, TRAV13-2, TRAV32, TRAV36DV7, TRBV12-2, TRBV12-3, TRBV12-4, TRBV13, TRBV14, TRBV30, TRBV8-1, TRCG1P, TRCR1, TRD-AS1, TRDD3, TRDJ1, TRDMT1, TREM1, TREX1, TREX2, TRGV1, TRGV11, TRGV7, TRGV9, TRIAP1,
TRIB1, TRIB2, TRIB3, TRIDDENT, TRIM11, TRIM13, TRIM15, TRIM16L, TRIM2, TRIM23, TRIM24, TRIM25, TRIM26, TRIM27, TRIM28, TRIM29, TRIM3, TRIM31, TRIM32, TRIM33, TRIM34, TRIM35, TRIM36, TRIM37, TRIM38,
TRIM39, TRIM4, TRIM40, TRIM41, TRIM44, TRIM45, TRIM46, TRIM47, TRIM5, TRIM51, TRIM52, TRIM56, TRIM59, TRIM59-IFT80, TRIM6, TRIM6-TRIM34, TRIM62, TRIM65, TRIM67, TRIM68, TRIM69, TRIM7, TRIM8, TRIM9, TRIML2,
TRIO, TRIOBP, TRIP10, TRIP11, TRIP12, TRIP13, TRIP4, TRIP6, TRIQK, TRIR, TRMT1, TRMT10A, TRMT10B, TRMT11, TRMT112, TRMT112P2, TRMT13, TRMT1L, TRMT2A, TRMT44, TRMT5, TRMT6, TRMT61A, TRMT61B, TRMT9B,
TRMU, TRNAU1AP, TRNP1, TRNT1, TROAP, TRPC1, TRPC4, TRPC4AP, TRPC6P10, TRPM1, TRPM4, TRPM6, TRPM7, TRPM8, TRPV2, TRPV3, TRUB1, TRUB2, TSACC, TSC1, TSC2, TSC22D1, TSC22D2, TSC22D3, TSEN15,
TSEN2, TSEN34, TSEN54, TSFM, TSGA10, TSHR, TSHZ1, TSHZ3, TSKU, TSKU-AS1, TSLIG1, TSLIG2, TSLIG3B, TSLIG3C, TSLP, TSN, TSNARE1, TSNAX, TSNAX-DISC1, TSNAX-DT, TSPAN1, TSPAN10, TSPAN12, TSPAN13, TSPAN14,
TSPAN15, TSPAN17, TSPAN18, TSPAN19, TSPAN3, TSPAN31, TSPAN33, TSPAN4, TSPAN6, TSPAN9, TSPYL1, TSPYL2, TSPYL4, TSR1, TSR2, TSR3, TSSC4, TSSK3, TSSK6, TSTD2, TTBK2, TTC1, TTC12-DT, TTC14, TTC14-DT,
TTC16, TTC17, TTC19, TTC21A, TTC21B, TTC22, TTC23, TTC23-AS1, TTC23L, TTC23L-AS1, TTC27, TTC28, TTC28-AS1, TTC29, TTC3, TTC31, TTC32, TTC33, TTC34, TTC36-AS1, TTC38, TTC39A, TTC39B, TTC39C, TTC4,
TTC41P, TTC5, TTC6, TTC7A, TTC7B, TTC9, TTC9-DT, TTC9C, TTF1, TTF2, TTI2, TTK, TTLL1, TTLL11, TTLL11-IT1, TTLL12, TTLL13, TTLL3, TTLL4, TTLL5, TTLL7, TTPA, TTPAL, TTR, TTYH2,
TTYH3, TUBA1A, TUBA1B, TUBA1C, TUBA3FP, TUBA4A, TUBA4B, TUBAP13, TUBB, TUBB2A, TUBB3, TUBB4B, TUBB8, TUBB8P1, TUBB8P6, TUBD1, TUBE1, TUBG1, TUBG2, TUBGCP2, TUBGCP3, TUBGCP4, TUBGCP5, TUBGCP6, TUFM,
TUFT1, TULP3, TULP4, TUSC1, TUSC2, TUSC3, TUT1, TUT7, TVP23A, TVP23B, TVP23C, TVP23C-CDRT4, TWF1, TWF2, TWF2-DT, TWNK, TWSG1, TWSG1-DT, TXK, TXLNA, TXLNB, TXLNG, TXN, TXN2, TXNDC11,
TXNDC15, TXNDC16, TXNDC17, TXNDC5, TXNDC8, TXNDC9, TXNIP, TXNL1, TXNL4A, TXNRD1, TXNRD1-AS1, TXNRD2, TYK2, TYRO3, TYSND1, TYW1, TYW1B, TYW2, TYW3, TYW5, TZMP1, U2AF1L4, U2AF2, U2SURP, U2SURP-AS1,
U47924.2, U7, U8, UACA, UAP1, UAP1L1, UBA1, UBA2, UBA3, UBA5, UBA52, UBA6, UBA6-DT, UBAC1, UBAC2, UBAC2-AS1, UBALD1, UBALD2, UBAP1, UBAP2L, UBASH3B, UBB, UBC, UBE2A, UBE2B,
UBE2C, UBE2D1, UBE2D2, UBE2D3, UBE2E1, UBE2E2, UBE2E2-DT, UBE2E3, UBE2F, UBE2F-SCLY, UBE2FP3, UBE2G1, UBE2H, UBE2I, UBE2J1, UBE2J2, UBE2K, UBE2L3, UBE2M, UBE2N, UBE2O, UBE2Q1, UBE2Q2P1, UBE2R2, UBE2R2-AS1,
UBE2S, UBE2T, UBE2V1, UBE2V1P4, UBE2V2, UBE2W, UBE2Z, UBE3A, UBE3B, UBE3C, UBE4A, UBE4B, UBFD1, UBIAD1, UBL3, UBL7, UBL7-DT, UBLCP1, UBN1, UBN2, UBOX5, UBP1, UBQLN1, UBQLN1-AS1, UBQLN2,
UBQLN4, UBR1, UBR2, UBR4, UBR5, UBR7, UBTD1, UBTF, UBXN1, UBXN11, UBXN2A, UBXN2B, UBXN4, UBXN6, UCA1, UCHL1, UCHL1-DT, UCHL3, UCHL5, UCK1, UCK2, UCKL1, UCN2, UEVLD, UFC1,
UFD1, UFL1, UFM1, UFSP2, UGCG, UGDH, UGDH-AS1, UGGT1, UGGT2, UGP2, UGT1A12P, UGT1A6, UGT1A7, UGT2A3, UGT2B10, UGT2B11, UGT2B11-AS1, UGT2B15, UGT2B28, UGT2B7, UGT8, UHMK1, UHRF2, UICLM, UIMC1,
ULBP1, ULBP2, ULBP3, ULK1, ULK2, ULK3, ULK4, UMAD1, UMODL1, UMPS, UNC13A, UNC13B, UNC13D, UNC45A, UNC50, UNC5B, UNC5B-AS1, UNC5CL, UNC5D, UNC79, UNC80, UNC93A, UNC93B1, UNG, UNK,
UNKL, UNKL-AS1, UPF1, UPF2, UPF3A, UPF3B, UPP1, UPP2, UPRT, UQCC1, UQCC2, UQCC3, UQCC4, UQCC5, UQCC6, UQCR11, UQCRB, UQCRBP2, UQCRC1, UQCRC2, UQCRFS1-DT, UQCRH, UQCRQ, URAHP, URB2,
URGCP, URI1, URM1, UROD, UROS, USB1, USE1, USF1, USF2, USHBP1, USO1, USP1, USP10, USP11, USP12, USP13, USP14, USP15, USP16, USP17L24, USP19, USP2, USP2-AS1, USP20, USP22,
USP25, USP28, USP3, USP3-AS1, USP30, USP31, USP32, USP33, USP34, USP34-DT, USP35, USP36, USP37, USP38, USP38-DT, USP39, USP4, USP40, USP41P, USP42, USP43, USP45, USP47, USP48, USP49,
USP5, USP53, USP54, USP6NL, USP7, USP8, USP9X, USPL1, UST, UTP11, UTP14A, UTP15, UTP18, UTP20, UTP23, UTP25, UTP3, UTP4, UTP6, UTRN, UTS2B, UVRAG, UVSSA, UXS1, VAC14,
VAMP1, VAMP2, VAMP3, VAMP4, VAMP7, VAMP8, VANGL1, VAPA, VARS1, VARS2, VASH1, VASH2, VASP, VAT1, Vault-3, VAV1, VAV2, VAV3, VAX2, VBP1, VCAM1, VCAN, VCAN-AS1, VCF1, VCF2,
VCL, VCP, VCPIP1, VCPKMT, VDAC1, VDAC2, VDAC3, VDR, VEGFA, VEPH1, VESTAR, VEZF1, VEZT, VGF, VGLL3, VGLL4, VIL1, VIM, VIM-AS1, VIPAS39, VIRMA, VIRMA-DT, VIT, VKORC1, VKORC1L1,
VLDLR, VLDLR-AS1, VMA12, VMAC, VMP1, VN2R10P, VNN3P, VOPP1, VPS11, VPS13A, VPS13B, VPS13B-DT, VPS13C, VPS13D, VPS16, VPS18, VPS25, VPS26A, VPS26B, VPS26C, VPS28, VPS29, VPS33A, VPS33B, VPS33B-DT,
VPS35, VPS35L, VPS36, VPS37B, VPS37C, VPS37D, VPS39, VPS41, VPS45, VPS4A, VPS4B, VPS50, VPS51, VPS52, VPS53, VPS54, VPS72, VPS8, VPS9D1, VRK1, VRK2, VRK3, VRTN, VSIG10, VSIG10L,
VSNL1, VSTM4, VTA1, VTCN1, VTI1A, VTI1B, VTN, VTRNA1-1, VTRNA1-2, VTRNA1-3, VTRNA2-1, VWA1, VWA5A, VWA5B1, VWA5B2, VWA7, VWA8, VWA8-AS1, VWC2L, VXN, WARS1, WARS2-AS1, WASF1, WASF2, WASF3,
WASHC2A, WASHC2C, WASHC2FP, WASHC4, WASHC5, WASL, WASL-DT, WBP1, WBP11, WBP2, WBP4, WDCP, WDFY1, WDFY2, WDFY3, WDFY3-AS2, WDFY4, WDHD1, WDPCP, WDR1, WDR11, WDR11-DT, WDR12, WDR13, WDR17,
WDR18, WDR19, WDR20, WDR24, WDR25, WDR26, WDR27, WDR3, WDR31, WDR33, WDR35, WDR35-DT, WDR36, WDR37, WDR41, WDR43, WDR45, WDR45B, WDR46, WDR47, WDR48, WDR53, WDR54, WDR55, WDR59,
WDR6, WDR62, WDR7, WDR70, WDR73, WDR74, WDR75, WDR76, WDR77, WDR81, WDR82, WDR83, WDR83OS, WDR87, WDR89, WDR90, WDR91, WDR93, WEE1, WEE2-AS1, WFDC2, WFDC3, WFS1, WHAMM, WHR1,
WHRN, WHSC1L2P, WIPF1, WIPI1, WIPI2, WIZ, WLS, WNK1, WNK4, WNT1, WNT10A, WNT10B, WNT11, WNT2B, WNT3, WNT5A, WNT5B, WRAP53, WRN, WRNIP1, WSB1, WSB2, WTAP, WTIP, WWC2,
WWC2-AS1, WWC2-AS2, WWC3, WWOX, WWP1, WWP2, WWTR1, XAB2, XBP1, XDH, XIAP, XIRP1, XIRP2, XIST, XKR4, XKR8, XPC, XPNPEP1, XPNPEP2, XPNPEP3, XPO4, XPO5, XPO6, XPO7, XPOT,
XPOTP1, XRCC2, XRCC3, XRCC4, XRCC5, XRCC6, XRN1, XRN2, XRRA1, XTBD1, XXYLT1, XYLB, XYLT1, XYLT2, YAE1, YAE1-DT, YAF2, YAP1, YAP1-DT, YARS1, YARS2, YBEY, YBX3, YDJC, YEATS4,
YES1, YIF1A, YIF1B, YIPF1, YIPF2, YIPF3, YIPF5, YIPF6, YJU2, YJU2B, YKT6, YLPM1, YME1L1, YOD1, YPEL1, YPEL2, YPEL3, YPEL3-DT, YPEL4, YPEL5, YRDC, YTHDC1, YTHDC2, YTHDF1, YTHDF2,
YTHDF3, YWHAB, YWHAE, YWHAEP7, YWHAG, YWHAH, YWHAQ, YWHAZ, YY1, Y_RNA, Z82217.1, Z82244.2, Z93241.1, Z93930.2, Z93930.3, Z94721.1, Z97205.2, Z97653.1, Z98752.4, Z99572.1, Z99774.1, Z99943.1, ZAR1L, ZBBX, ZBED11,
ZBED3, ZBED3-AS1, ZBED4, ZBED5, ZBED5-AS1, ZBED6, ZBED8, ZBED8L, ZBP1, ZBTB1, ZBTB10, ZBTB11, ZBTB11-AS1, ZBTB12, ZBTB14, ZBTB16, ZBTB17, ZBTB18, ZBTB2, ZBTB20, ZBTB21, ZBTB22, ZBTB24, ZBTB25, ZBTB26,
ZBTB3, ZBTB35, ZBTB37, ZBTB38, ZBTB4, ZBTB40, ZBTB41, ZBTB43, ZBTB44-DT, ZBTB45, ZBTB47, ZBTB48, ZBTB49, ZBTB5, ZBTB6, ZBTB7A, ZBTB7B, ZBTB7C, ZBTB9, ZC2HC1B, ZC2HC1C, ZC3H10, ZC3H11A, ZC3H12A, ZC3H12B,
ZC3H12C, ZC3H12D, ZC3H13, ZC3H14, ZC3H15, ZC3H18, ZC3H4, ZC3H6, ZC3H7A, ZC3H7B, ZC3H8, ZC3HC1, ZCCHC10, ZCCHC17, ZCCHC2, ZCCHC24, ZCCHC4, ZCCHC7, ZCCHC8, ZCCHC9, ZCRB1, ZCWPW1, ZCWPW2, ZDHHC1, ZDHHC12,
ZDHHC13, ZDHHC14, ZDHHC15, ZDHHC16, ZDHHC17, ZDHHC18, ZDHHC20, ZDHHC3, ZDHHC4, ZDHHC5, ZDHHC6, ZDHHC7, ZDHHC8, ZDHHC9, ZEB1, ZEB2, ZEB2-AS1, ZER1, ZFAND1, ZFAND2A, ZFAND2A-DT, ZFAND2B, ZFAND4, ZFAND5, ZFAND6,
ZFAS1, ZFAT, ZFC3H1, ZFHX2, ZFHX3, ZFHX3-AS1, ZFHX4, ZFHX4-AS1, ZFP1, ZFP14, ZFP2, ZFP28, ZFP28-DT, ZFP30, ZFP36, ZFP36L1, ZFP36L2, ZFP37, ZFP41, ZFP62, ZFP64, ZFP69B, ZFP82, ZFP90, ZFP91,
ZFPL1, ZFPM1-AS1, ZFR, ZFR2, ZFTA, ZFTRAF1, ZFX, ZFX-AS1, ZFY, ZFYVE1, ZFYVE16, ZFYVE19, ZFYVE21, ZFYVE26, ZFYVE27, ZFYVE9, ZGLP1, ZGPAT, ZGRF1, ZHX2, ZHX3, ZIC1, ZIC4, ZKSCAN1, ZKSCAN2,
ZKSCAN3, ZKSCAN4, ZKSCAN5, ZKSCAN8, ZMAT1, ZMAT2, ZMAT3, ZMAT4, ZMIZ1, ZMIZ1-AS1, ZMIZ2, ZMPSTE24, ZMYM1, ZMYM2, ZMYM3, ZMYM4, ZMYM5, ZMYM6, ZMYND10, ZMYND11, ZMYND12, ZMYND8, ZNF10, ZNF100, ZNF101,
ZNF106, ZNF107, ZNF112, ZNF114, ZNF12, ZNF121, ZNF132, ZNF134, ZNF136, ZNF140, ZNF141, ZNF142, ZNF143, ZNF143-AS1, ZNF146, ZNF148, ZNF155, ZNF16, ZNF160, ZNF165, ZNF169, ZNF17, ZNF174, ZNF175, ZNF18,
ZNF182, ZNF184, ZNF185, ZNF189, ZNF19, ZNF195, ZNF2, ZNF20, ZNF200, ZNF202, ZNF205, ZNF207, ZNF211, ZNF212, ZNF213, ZNF213-AS1, ZNF214, ZNF215, ZNF217, ZNF219, ZNF221, ZNF222, ZNF223, ZNF224, ZNF225,
ZNF225-AS1, ZNF226, ZNF227, ZNF23, ZNF230, ZNF230-DT, ZNF232, ZNF232-AS1, ZNF233, ZNF234, ZNF235, ZNF236, ZNF236-DT, ZNF24, ZNF248, ZNF25, ZNF25-DT, ZNF250, ZNF251, ZNF252P, ZNF252P-AS1, ZNF254, ZNF256, ZNF26, ZNF260,
ZNF263, ZNF266, ZNF267, ZNF268, ZNF271P, ZNF274, ZNF276, ZNF276-AS1, ZNF277, ZNF277-AS1, ZNF28, ZNF280A, ZNF280C, ZNF280D, ZNF283, ZNF284, ZNF285, ZNF286A, ZNF286B, ZNF287, ZNF292, ZNF3, ZNF300P1, ZNF304, ZNF316,
ZNF317, ZNF318, ZNF319, ZNF32, ZNF321P, ZNF324, ZNF324B, ZNF326, ZNF329, ZNF331, ZNF333, ZNF335, ZNF337, ZNF337-AS1, ZNF34, ZNF341-AS1, ZNF343, ZNF35, ZNF350, ZNF354A, ZNF365, ZNF366, ZNF367, ZNF37A, ZNF37BP,
ZNF382, ZNF383, ZNF384, ZNF385D-AS2, ZNF391, ZNF394, ZNF395, ZNF397, ZNF398, ZNF408, ZNF41, ZNF410, ZNF414, ZNF415, ZNF416, ZNF417, ZNF419, ZNF420, ZNF423, ZNF425, ZNF426, ZNF426-DT, ZNF428, ZNF43, ZNF430,
ZNF432, ZNF436, ZNF436-AS1, ZNF438, ZNF439, ZNF440, ZNF441, ZNF442, ZNF443, ZNF444, ZNF446, ZNF449, ZNF451, ZNF460, ZNF460-AS1, ZNF461, ZNF468, ZNF473, ZNF474, ZNF475, ZNF48, ZNF484, ZNF486, ZNF487, ZNF490,
ZNF491, ZNF493, ZNF496, ZNF497, ZNF500, ZNF501, ZNF502, ZNF503, ZNF503-AS1, ZNF503-AS2, ZNF507, ZNF510, ZNF511, ZNF511-PRAP1, ZNF512, ZNF512B, ZNF513, ZNF514, ZNF516, ZNF516-DT, ZNF517, ZNF519, ZNF521, ZNF524, ZNF526,
ZNF527, ZNF529, ZNF529-AS1, ZNF530, ZNF532, ZNF541, ZNF543, ZNF544, ZNF546, ZNF547, ZNF548, ZNF549, ZNF550, ZNF552, ZNF554, ZNF555, ZNF557, ZNF558, ZNF559, ZNF559-ZNF177, ZNF561, ZNF561-AS1, ZNF562, ZNF563, ZNF564,
ZNF565, ZNF566, ZNF566-AS1, ZNF568, ZNF569, ZNF56P, ZNF57, ZNF570, ZNF573, ZNF574, ZNF576, ZNF577, ZNF579, ZNF580, ZNF581, ZNF583, ZNF584, ZNF585A, ZNF586, ZNF587, ZNF587B, ZNF589, ZNF593, ZNF594, ZNF594-DT,
ZNF595, ZNF596, ZNF598, ZNF605, ZNF607, ZNF608, ZNF609, ZNF610, ZNF611, ZNF613, ZNF614, ZNF619, ZNF621, ZNF622, ZNF623, ZNF624, ZNF625, ZNF626, ZNF627, ZNF629, ZNF638, ZNF639, ZNF644, ZNF646, ZNF649-AS1,
ZNF652, ZNF652-AS1, ZNF653, ZNF654, ZNF658, ZNF66, ZNF664, ZNF667, ZNF667-AS1, ZNF668, ZNF669, ZNF670, ZNF670-ZNF695, ZNF671, ZNF672, ZNF674, ZNF674-AS1, ZNF675, ZNF678, ZNF681, ZNF682, ZNF684, ZNF687, ZNF687-AS1, ZNF689,
ZNF691, ZNF691-DT, ZNF692, ZNF692-DT, ZNF695, ZNF696, ZNF697, ZNF699, ZNF7, ZNF70, ZNF701, ZNF704, ZNF705A, ZNF706, ZNF708, ZNF709, ZNF71, ZNF713, ZNF714, ZNF717, ZNF718, ZNF721, ZNF724, ZNF730, ZNF732,
ZNF737, ZNF738, ZNF74, ZNF740, ZNF747, ZNF747-DT, ZNF749, ZNF75A, ZNF75D, ZNF76, ZNF761, ZNF763, ZNF764, ZNF765, ZNF766, ZNF767P, ZNF768, ZNF77, ZNF770, ZNF771, ZNF773, ZNF774, ZNF775, ZNF776, ZNF778,
ZNF778-DT, ZNF780A, ZNF780B, ZNF781, ZNF784, ZNF786, ZNF787, ZNF789, ZNF79, ZNF790, ZNF790-AS1, ZNF791, ZNF799, ZNF8, ZNF8-DT, ZNF8-ERVK3-1, ZNF800, ZNF804A, ZNF808, ZNF813, ZNF818P, ZNF821, ZNF823, ZNF827, ZNF829,
ZNF83, ZNF830, ZNF837, ZNF839, ZNF841, ZNF843, ZNF844, ZNF845, ZNF85, ZNF860, ZNF862, ZNF865, ZNF875, ZNF878, ZNF879, ZNF888, ZNF891, ZNF892, ZNF90, ZNF91, ZNF92, ZNF93, ZNFX1, ZNG1A, ZNG1B,
ZNG1F, ZNHIT1, ZNHIT2, ZNHIT3, ZNRD2, ZNRF1, ZNRF2, ZNRF3, ZNRF3-AS1, ZP1, ZP3, ZPLD1, ZPLD2P, ZRANB2, ZRANB2-DT, ZRANB3, ZSCAN12, ZSCAN16, ZSCAN16-AS1, ZSCAN18, ZSCAN2, ZSCAN20, ZSCAN21, ZSCAN22, ZSCAN23,
ZSCAN25, ZSCAN26, ZSCAN29, ZSCAN30, ZSCAN31, ZSCAN32, ZSCAN9, ZSWIM1, ZSWIM2, ZSWIM3, ZSWIM4, ZSWIM5, ZSWIM6, ZSWIM7, ZSWIM9, ZW10, ZWILCH, ZWINT, ZXDB, ZYG11B, ZYX, ZZEF1, ZZZ3

Factor: FOSL2 (FOS like 2, AP-1 transcription factor subunit)
